microRNA set: NTN3
Species: Homo sapiens
Database: miEAA, miRTarBase mature

microRNAs (1):
hsa-miR-335-5p
